Decreased methylcobalamin
Homo sapiens, DisGeNET, all sources

UMLS: C4021736
Class: Finding

Score 0.1 to 0.3 (7):
MTHFD1 MTR MTRR PRDX1 MMACHC MMADHC LMBRD1
